# MP_THIN_CEREBELLAR_GRANULE_LAYER

Organism: Mus musculus
Source: MSigDB 2026.2.Mm, Mammalian Phenotype Ontology

reduced thickness of the innermost cortical layer of the cerebellum that contains granule cells

Members (18):
Afg3l2, Astn1, Cit, Gas1, Grin2c, Hgs, Kcnj6, Mast1, Myh10, Neurod4, Pianp, Pou1f1, Rb1, Rogdi, Rora, Trp53, Tubb4a, Wwox

Exact source: MP:0006099
